regulation of cellular response to very-low-density lipoprotein particle stimulus
Bos taurus, Gene Ontology annotations

Any process that modulates the frequency, rate or extent of cellular response to very-low-density lipoprotein particle stimulus.

Identifier: GO:1905890
Synonyms: regulation of cellular response to VLDL particle stimulus
Parent terms: is a regulation of response to stimulus; is a regulation of cellular process
Regulates: regulates cellular response to very-low-density lipoprotein particle stimulus
Aspect: biological process
Evidence codes: IEA electronic annotation

Genes annotated directly (1):
- APOE (apolipoprotein E): involved in, IEA
